# DNA metabolic process

Organism: Rattus norvegicus
Source: Gene Ontology annotations
Aspect: biological process
Further genes annotated only to more specific terms: 633
Evidence codes: IEA electronic annotation; IEP expression pattern; ISO sequence orthology

Any cellular metabolic process involving deoxyribonucleic acid. This is one of the two main types of nucleic acid, consisting of a long, unbranched macromolecule formed from one, or more commonly, two, strands of linked deoxyribonucleotides.

Genes annotated directly (6):
- Dntt (DNA nucleotidylexotransferase): acts upstream of or within, ISO | involved in, ISO
- Mki67 (marker of proliferation Ki-67): involved in, IEP PMID:9303485
- Parp1 (poly (ADP-ribose) polymerase 1): acts upstream of or within, ISO
- Trex1 (three prime repair exonuclease 1): involved in, IEA; ISO
- Trex2 (three prime repair exonuclease 2): involved in, IEA; ISO
- Wrn (WRN RecQ like helicase): acts upstream of or within, ISO | involved in, ISO

Genes annotated directly: involved in, IEA (18):
- Rev3l (REV3 like, DNA directed polymerase zeta catalytic subunit)
- Hmgb1l2 (high mobility group box 1 like 2)
- Pold2 (DNA polymerase delta 2, accessory subunit)
- Rnf168 (ring finger protein 168)
- Pole2 (DNA polymerase epsilon 2, accessory subunit)
- Exosc6 (exosome component 6)
- Dnase2b (deoxyribonuclease 2 beta)
- Exosc3 (exosome component 3)
- Tep1 (telomerase associated protein 1)
- Rad51 (RAD51 recombinase)
- Pole (DNA polymerase epsilon, catalytic subunit)
- Ino80 (INO80 complex ATPase subunit)
- Actr5 (actin related protein 5)
- Top2a (DNA topoisomerase II alpha)
- Dnase2 (deoxyribonuclease 2, lysosomal)
- Dmc1 (DNA meiotic recombinase 1)
- Spo11 (SPO11 initiator of meiotic double strand breaks)
- Top2b (DNA topoisomerase II beta)

Identifier: GO:0006259
Synonyms: cellular DNA metabolism; DNA metabolism
Parent terms: is a nucleic acid metabolic process
Child terms with annotated genes: telomere maintenance (96); DNA double-strand break processing (22); DNA strand displacement (1); formation of extrachromosomal circular DNA (5); DNA replication (180); DNA topological change (11); DNA replication initiation (24); DNA repair (422); base-excision repair, AP site formation (5); base-excision repair, gap-filling (6); nucleotide-excision repair, DNA gap filling (5); DNA damage tolerance (33); DNA modification (14); DNA catabolic process (26); DNA recombination (230); DNA integration (4); DNA strand elongation (17); mitochondrial DNA metabolic process (21); DNA replication, Okazaki fragment processing (3); meiotic DNA double-strand break formation (9); DNA strand invasion (5); DNA protection (5); maintenance of DNA repeat elements (5); DNA-templated DNA replication maintenance of fidelity (61); resolution of DNA recombination intermediates (8); DNA biosynthetic process (79); G-quadruplex DNA formation (1); DNA strand resection involved in replication fork processing (6); chromosomal 5-methylcytosine DNA demethylation pathway (3)
